Organism: Mus musculus
Source: MSigDB 2026.2.Mm, GO biological process

Members (8):
Apc, Glul, Otc, Rhag, Rhbg, Rhcg, Rhd, Slc12a1

Gene set: GOBP_AMMONIUM_HOMEOSTASIS
ammonium homeostasis
Exact source: GO:0097272
